T cell costimulation
Homo sapiens, Gene Ontology annotations

The process of providing, via surface-bound receptor-ligand pairs, a second, antigen-independent, signal in addition to that provided by the T cell receptor to augment T cell activation.

Identifier: GO:0031295
Synonyms: T cell co-stimulation; T lymphocyte costimulation; T-cell co-stimulation; T-cell costimulation; T-lymphocyte costimulation
Parent terms: is a lymphocyte costimulation; is a positive regulation of T cell activation
Child terms with annotated genes: CD4-positive, alpha-beta T cell costimulation (1)
Aspect: biological process
Evidence codes: IBA biological aspect of ancestor; IDA direct assay; IEA electronic annotation; ISS sequence or structural similarity; TAS traceable author statement

Genes annotated directly (20):
- CARD11 (caspase recruitment domain family member 11): involved in, IDA PMID:17287217
- CAV1 (caveolin 1): involved in, IDA PMID:17287217
- CCL19 (C-C motif chemokine ligand 19): involved in, ISS
- CCL21 (C-C motif chemokine ligand 21): involved in, ISS
- CD160 (CD160 molecule): involved in, IDA PMID:11978774; IDA PMID:9973372
- CD24 (CD24 molecule): involved in, IDA PMID:11272271
- CD274 (CD274 molecule): involved in, IDA PMID:10581077
- CD28 (CD28 molecule): involved in, TAS PMID:8617933; IBA
- CD40LG (CD40 ligand): involved in, TAS PMID:8617933
- CD5 (CD5 molecule): involved in, IBA
- CD80 (CD80 molecule): involved in, IEA
- DPP4 (dipeptidyl peptidase 4): involved in, IDA PMID:10900005; IDA PMID:17287217
- HHLA2 (HHLA2 member of B7 family): involved in, IDA PMID:23784006
- ICOS (inducible T cell costimulator): involved in, IEA; IBA
- KLRK1 (killer cell lectin like receptor K1): involved in, TAS PMID:18676862
- TMIGD2 (transmembrane and immunoglobulin domain containing 2): involved in, IDA PMID:23784006
- TNFRSF13C (TNF receptor superfamily member 13C): involved in, IBA
- TNFRSF14 (TNF receptor superfamily member 14): involved in, IDA PMID:10754304
- TNFSF14 (TNF superfamily member 14): involved in, IDA PMID:10754304
- VAV1 (vav guanine nucleotide exchange factor 1): involved in, IDA PMID:8484124; TAS

Genes annotated directly: involved in, TAS (9):
- AKT1 (AKT serine/threonine kinase 1)
- CSK (C-terminal Src kinase)
- FYN (FYN proto-oncogene, Src family tyrosine kinase)
- LCK (LCK proto-oncogene, Src family tyrosine kinase)
- LYN (LYN proto-oncogene, Src family tyrosine kinase)
- MAP3K8 (mitogen-activated protein kinase kinase kinase 8)
- MTOR (mechanistic target of rapamycin kinase)
- PDPK1 (3-phosphoinositide dependent protein kinase 1)
- PIK3CD (phosphatidylinositol-4,5-bisphosphate 3-kinase catalytic subunit delta)

Genes annotated directly: involved in, TAS; IEA (4):
PTPN11, PTPN6, SRC, YES1

Further genes annotated to more specific terms (1):
CD81
